Organism: Homo sapiens
Source: ChEA3 tissue library, circulatory
Content: genes co-expressed with the factor in samples of this tissue

Co-expressed genes (300):
TRGV3, AMZ2P2, RP11-270C12.3, APOOP5, CCL19, ATP13A5, NSRP1P1, RP11-478C6.4, RP11-829H16.5, HSPE1P18, TRAJ53, CELA2A, CXorf65, CCNT2P1, AC011816.1, TRAV13-1, CYCSP55, S100A8, CD1C, CLECL1, CCL15, HPCAL4, AC010150.1, OR5K2, RP11-537I16.2,
TRBV14, EIF1P4, RP11-161H23.8, HIF1AP1, FPR2, TRAV26-1, SUMO1P1, KRTCAP3, TRAJ26, IL27, RAD1P2, AC073551.1, RP11-640N20.1, AC254995.1, RPL30P1, AC087651.2, RP3-403A15.1, RP11-454H13.1, RP11-307O1.1, TBCAP3, FCER1A, KB-1410C5.4, OFD1P13Y, CH17-262O2.2, H2BW1,
ABCG5, PABPC1P5, RP11-328L11.1, ABHD17AP3, RFPL2, FXYD7, CRIP1P2, TSPAN32, AF165138.7, RPL7AP12, RPS29P13, HNRNPA1P3, PABPC1P3, RP11-187E13.3, MRPL37P1, RP11-77K12.7, IPMKP1, RP11-767N6.2, AC090154.1, KRASP1, AF277315.13, SNRPGP1, PINLYP, CTD-2017D15.1, AKR1C7P,
RP11-356M17.1, RP3-323K23.3, CTD-3141N22.1, RP11-666A8.11, RP11-490K7.4, CLEC4A, MYL11, RP11-178C3.6, RP11-496H1.1, CYP2F1, FAM209B, CRIP1P4, CTSG, RP11-511B7.1, OR8S1, AC105052.1, ZNF101P2, RP11-209A2.1, OTOG, HPGDS, RP4-539M6.18, RP11-249C24.12, NIPA2P2, ALG10, AL355480.3,
RP13-483F6.2, RP5-1053E7.2, RP11-164N20.2, USP9YP3, SMPD4P1, CTC-559E9.6, RP11-206L10.8, AC006445.6, RP11-108B14.4, RPL21P40, TMEM210, TNFRSF18, RP11-439K3.4, CYCSP46, RP11-216N21.1, H2BW2, OR10AE3P, CTLA4, RP11-753C18.8, EIF1P3, CYP2D7, AL353898.1, EEF1A1P39, PDCD1, RPL38P4,
RP3-437C15.1, RP11-262M14.2, EIF1P5, ARSF, FAAH2, AC208162.1, AC225828.1, AC254847.1, BEST2, TRAF6P1, LYLDT1, FGF21, RP4-612B18.3, CTC-463N11.1, RP11-144C15.1, CCT4P2, RP11-344N17.11, COX4I1P2, RFX4, RP11-577H5.1, RP11-654E17.2, RP11-104C4.6, XXBAC-BCX105G6.12, AC104843.4, SLC6A11,
PAX3, FMO4, AC005086.1, ELOCP32, AC006445.7, RP11-436J20.1, RP11-25H11.1, ZNF165, RP11-254B13.4, RP11-321A17.3, RP11-451M19.2, AL138479.3, AC096649.1, ALK, COX7CP1, RP11-259P15.1, NPIPA3, RP11-122C5.2, TP53AIP1, ARL4AP1, RP11-365O16.1, RP11-91I11.1, VWA7, TRGVB, RPL12P30,
AIPL1, MIA2, ADGRG4, RP11-157F20.1, RP11-641C17.1, RP4-736I12.1, RPL21P107, RPL31P59, NPM1P48, IPO7P1, RP11-502F1.2, RP11-686D22.6, C9orf50, HLA-DRB2, FRG1KP, RPL21P136, PPIAP20, SEPTIN7P3, RP11-504P24.5, RP11-497K15.1, RPL23AP58, NDUFB4P9, EIF5P1, CFAP52, SMIM1,
TIMM17BP1, HIGD1AP10, DSG3, ZDHHC4P1, ZNF8-ERVK3-1, RPL36AP6, RP11-66N5.2, IGDCC3, RPS26P34, CYP4F30P, HSD17B7P2, AC093106.4, YWHAZP6, RP5-890O15.3, RPS29P6, SLC25A41, RP11-183C12.1, CFHR3, RPS3AP1, RP11-402J7.2, XX-CR54.1, CCDC77, TRGV2, FLACC1, DYNLL1P6,
RPL5P20, RP11-112N19.1, RP11-193F5.4, SPTLC1P5, RP11-490D19.8, MRPS21P3, TNFRSF4, RP11-212D19.4, RP11-175I6.1, AC015977.5, ZNF57, CTC-550B14.1, RP3-522D1.2, CTB-31N19.4, RP11-364B6.2, CTB-88F18.3, CTD-2651B20.5, RPL34P33, RPL35P9, NPM1P2, RPL21P42, TAGAP, ZNF257, RAC1P1, DOK2,
IGSF22, SLC52A1, CDC42P6, AC098828.3, RPL29P25, RP11-318G8.1, OR1J1, AC083863.5, MICOS10P2, RPL35AP19, MCHR2, RP3-399J4.2, RP3-481F12.1, TRAV12-3, RPSAP24, C10orf143, HMGN3P1, CTA-242H14.1, RP1-140K8.2, RP11-366L18.1, NPM1P22, RP11-446E24.4, RP11-290D2.5, SH2D1A, PRKCQ,
AC005517.3, TBX19, CASP16P, FLJ42102, RP11-959I15.1, RP11-959F10.5, SIRPB3P, CYP2W1, AC068831.11, RP11-34P1.4, SNX31, AL121657.4, TRAV18, ARMC8P1, NSMCE3, RP11-730A19.7, FUT6, LSM3P3, ADA, RP11-115D7.3, ARMH1, RP11-162A23.5, AC068538.2, NPM1P42, PRKN

Transcription factor: DMRT1 (doublesex and mab-3 related transcription factor 1)
